GO term: UGC codon-amino acid adaptor activity
Species: Candida parapsilosis CDC317
Database: Gene Ontology annotations
Description: A triplet codon-amino acid adaptor activity that recognizes a UGC codon.
Identifier: GO:0033414
Synonyms: TGC codon-amino acid adaptor activity
Parent terms: is a triplet codon-amino acid adaptor activity
Aspect: molecular function
Evidence codes: ISM sequence model

Genes annotated directly (2):
- tC(GCA)1: enables, ISM PMID:9023104
- tC(GCA)2mt: enables, ISM PMID:9023104
